Relations of Saccharomyces cerevisiae OXR1 in curated interaction databases, through Pathway Commons

OXR1 interacts with CCR4 (BioGRID) [PMID 29158339]; NAB2 (BioGRID) [PMID 19840948]; SSA2 (IntAct) [PMID 16429126].